Organism: Homo sapiens
Source: Harmonizome dataset HMDB Metabolites of Enzymes
Set type: metabolite
Association: protein-metabolite associations by manual literature curation
Measurement: association by literature curation

Genes (34):
SLC27A1, MOGAT2, APOA1, PNLIPRP1, CEL, CD36, LIPE, DGAT2, LIPA, PLB1, MGLL, APOE, MOGAT3, CETP, CPT1A, LIPG, CES1, P4HB, PNPLA3, PNLIP, CPT1B, LPL, DGAT1, APOC3, APOA4,
CPT2, LIPC, PNPLA4, APOA5, LIPF, MTTP, PNLIPRP2, APOB, MOGAT1

Gene list: TG(20:3(5Z,8Z,11Z)/18:1(9Z)/20:3(5Z,8Z,11Z))
Link: http://www.hmdb.ca/metabolites/HMDB51049
